# ribose phosphate biosynthetic process (GO:0046390)

Organism: Homo sapiens
Source: miEAA, GO Annotations indirect mature

microRNAs (33):
hsa-miR-1-3p, hsa-miR-106b-3p, hsa-miR-1302, hsa-miR-149-5p, hsa-miR-206, hsa-miR-2467-3p, hsa-miR-26a-5p, hsa-miR-26b-5p, hsa-miR-30c-5p, hsa-miR-331-3p, hsa-miR-335-5p, hsa-miR-3678-3p, hsa-miR-4283, hsa-miR-4298, hsa-miR-4648, hsa-miR-4685-5p, hsa-miR-484, hsa-miR-504-3p, hsa-miR-541-3p, hsa-miR-571, hsa-miR-654-5p, hsa-miR-6769a-5p, hsa-miR-6769b-5p, hsa-miR-6798-5p, hsa-miR-6805-5p,
hsa-miR-6837-5p, hsa-miR-6846-5p, hsa-miR-6848-5p, hsa-miR-7113-5p, hsa-miR-8089, hsa-miR-92a-2-5p, hsa-miR-92a-3p, hsa-miR-92b-3p
